GO term: protein targeting
Species: Xenopus tropicalis
Database: Gene Ontology annotations
Description: The process of targeting specific proteins to particular regions of the cell, typically membrane-bounded subcellular organelles. Usually requires an organelle specific protein sequence motif.
Identifier: GO:0006605
Parent terms: is a establishment of protein localization
Child terms with annotated genes: protein targeting to membrane (48); protein targeting to vacuole (17); protein targeting to peroxisome (2); protein targeting to ER (22)
Aspect: biological process
Evidence codes: IBA biological aspect of ancestor; IEA electronic annotation

Genes annotated directly (2):
- tomm20 (translocase of outer mitochondrial membrane 20 homolog): acts upstream of or within, IEA
- sec61g (SEC61 translocon gamma subunit): acts upstream of or within, IEA

Genes annotated directly: involved in, IBA (5):
- ap4m1 (adaptor related protein complex 4 subunit mu 1)
- hap1 (huntingtin-associated protein 1)
- hps4 (HPS4, biogenesis of lysosomal organelles complex 3 subunit 2)
- trak1 (trafficking protein, kinesin binding 1)
- trak2 (trafficking protein, kinesin binding 2)

Further genes annotated to more specific terms (69):
- vps37b (VPS37B, ESCRT-I subunit)
- zdhhc20 (zinc finger, DHHC-type containing 2)
- LOC100485203 (vacuolar fusion protein MON1 homolog B)
- zdhhc12 (zinc finger DHHC-type containing 12)
- sgta (small glutamine rich tetratricopeptide repeat co-chaperone alpha)
- vps37d (VPS37D subunit of ESCRT-I)
- golga7 (golgin A7)
- srp54 (signal recognition particle 54kDa)
- zdhhc23 (zinc finger, DHHC-type containing 23)
- zdhhc1 (zinc finger DHHC-type containing 1)
- rtp3e (receptor (chemosensory) transporter protein 3 gene E gene 1)
- chm (choroideremia (Rab escort protein 1))
- m6pr (mannose-6-phosphate receptor (cation dependent))
- rtp3 (receptor transporter protein 3)
- srp14 (signal recognition particle 14kDa)
- gid4 (GID complex subunit 4 homolog)
- sorl1 (sortilin-related receptor, L(DLR class) A repeats containing)
- zdhhc15 (zinc finger DHHC-type containing 15)
- zdhhc9 (zinc finger DHHC-type containing 9)
- zfand2a (zinc finger, AN1-type domain 2A)
- golga7b (golgin A7 family member B)
- dnz1 (DNZDHHC/NEW1 zinc finger protein 11)
- nacad (NAC alpha domain containing)
- rtp3d (receptor (chemosensory) transporter protein 3 gene D)
- ankrd13c (ankyrin repeat domain 13C)
- fads2 (fatty acid desaturase 2)
- tram1 (translocation associated membrane protein 1)
- ssr3 (signal sequence receptor, gamma (translocon-associated protein gamma))
- lamp2 (lysosomal-associated membrane protein 2)
- pik3r4 (phosphoinositide-3-kinase regulatory subunit 4)
- vps8 (VPS8, CORVET complex subunit)
- vps41 (VPS41, HOPS complex subunit)
- sec63 (SEC63 homolog, protein translocation regulator)
- gnptab (N-acetylglucosamine-1-phosphate transferase subunits alpha and beta)
- LOC116412032
- spcs1 (signal peptidase complex subunit 1)
- spcs2 (signal peptidase complex subunit 2)
- arl6ip1 (ARL6 interacting reticulophagy regulator 1)
- srp72 (signal recognition particle 72kDa)
- lonp2 (lon peptidase 2, peroxisomal)
- mon1a (MON1 homolog A, secretory trafficking associated)
- zdhhc2 (zinc finger DHHC-type containing 2)
- exoc4 (exocyst complex component 4)
- mon2 (MON2 homolog, regulator of endosome-to-Golgi trafficking)
- srp68 (signal recognition particle 68kDa)
- zdhhc21 (zinc finger DHHC-type containing 21)
- vps37a (vacuolar protein sorting 37 homolog A)
- spcs3 (signal peptidase complex subunit 3)
- zdhhc7 (zinc finger DHHC-type containing 7)
- srpra (SRP receptor subunit alpha)
- rtp3b (receptor (chemosensory) transporter protein 3 gene B)
- zfand6 (zinc finger AN1-type containing 6)
- ap3d1 (adaptor related protein complex 3 subunit delta 1)
- ubl4a (ubiquitin like 4A)
- zdhhc4 (zinc finger DHHC-type containing 4)
- igf2r (insulin like growth factor 2 receptor)
- zdhhc24 (zinc finger, DHHC-type containing 24)
- sec61a1 (Sec61 translocon alpha 1 subunit)
- naca (nascent polypeptide associated complex subunit alpha)
- zdhhc14 (zinc finger DHHC-type containing 14)
- zdhhc3 (zinc finger DHHC-type containing 3)
- rtp3a.3 (receptor (chemosensory) transporter protein 3 gene A gene 3)
- srp19 (signal recognition particle 19kDa)
- zfand2b (zinc finger, AN1-type domain 2B)
- sec61b (SEC61 translocon beta subunit)
- sec62 (SEC62 homolog, preprotein translocation factor)
- srp9 (signal recognition particle 9kDa)
- scarb2 (scavenger receptor class B member 2)
- tram2 (translocation associated membrane protein 2)
